sodium:proton antiporter activity
Candidozyma auris, Gene Ontology annotations

Enables the transfer of a solute or solutes from one side of a membrane to the other according to the reaction: Na+(out) + H+(in) = Na+(in) + H+(out).

Identifier: GO:0015385
Synonyms: sodium/hydrogen antiporter activity; sodium:hydrogen antiporter activity; sodium:hydrogen exchange activity; sodium:hydrogen exchanger
Parent terms: is a sodium ion transmembrane transporter activity; is a metal cation:proton antiporter activity
Aspect: molecular function
Evidence codes: IEA electronic annotation

Genes annotated directly (2):
- CJI97_003591: enables, IEA
- CJI97_004859: enables, IEA
